Gene list: Mitochondrial protein import
Species: Homo sapiens
Database: Harmonizome dataset Reactome Pathways 2024
Link: https://reactome.org/PathwayBrowser/#/R-HSA-1268020
Set type: pathway
Association: protein-pathway associations from curated pathways
Measurement: association by literature curation

Genes (65):
- ACO2 (aconitase 2)
- ATP5F1A (ATP synthase F1 subunit alpha)
- ATP5F1B (ATP synthase F1 subunit beta)
- ATP5MC1 (ATP synthase membrane subunit c locus 1)
- BCS1L (BCS1 ubiquinol-cytochrome c reductase complex chaperone)
- CHCHD10 (coiled-coil-helix-coiled-coil-helix domain containing 10)
- CHCHD2 (coiled-coil-helix-coiled-coil-helix domain containing 2)
- CHCHD3 (coiled-coil-helix-coiled-coil-helix domain containing 3)
- CHCHD4 (coiled-coil-helix-coiled-coil-helix domain containing 4)
- CHCHD5 (coiled-coil-helix-coiled-coil-helix domain containing 5)
- CHCHD7 (coiled-coil-helix-coiled-coil-helix domain containing 7)
- CMC2 (C-X9-C motif containing 2)
- CMC4 (C-X9-C motif containing 4)
- COA4 (cytochrome c oxidase assembly factor 4 homolog)
- COA6 (cytochrome c oxidase assembly factor 6)
- COQ2 (coenzyme Q2, polyprenyltransferase)
- COX17 (cytochrome c oxidase copper chaperone COX17)
- COX19 (cytochrome c oxidase assembly factor COX19)
- CS (citrate synthase)
- CYC1 (cytochrome c1)
- DLD (dihydrolipoamide dehydrogenase)
- DNAJC19 (DnaJ heat shock protein family (Hsp40) member C19)
- FXN (frataxin)
- GFER (growth factor, augmenter of liver regeneration)
- GRPEL1 (GrpE like 1, mitochondrial)
- GRPEL2 (GrpE like 2, mitochondrial)
- HSCB (HscB mitochondrial iron-sulfur cluster cochaperone)
- HSPA9 (heat shock protein family A (Hsp70) member 9)
- HSPD1 (heat shock protein family D (Hsp60) member 1)
- IDH3G (isocitrate dehydrogenase (NAD(+)) 3 non-catalytic subunit gamma)
- MTX1 (metaxin 1)
- MTX2 (metaxin 2)
- NDUFB8 (NADH:ubiquinone oxidoreductase subunit B8)
- OTC (ornithine transcarbamylase)
- PAM16 (presequence translocase associated motor 16)
- PITRM1 (pitrilysin metallopeptidase 1)
- PMPCA (peptidase, mitochondrial processing subunit alpha)
- PMPCB (peptidase, mitochondrial processing subunit beta)
- SAMM50 (SAMM50 sorting and assembly machinery component)
- SLC25A12 (solute carrier family 25 member 12)
- SLC25A13 (solute carrier family 25 member 13)
- SLC25A4 (solute carrier family 25 member 4)
- SLC25A6 (solute carrier family 25 member 6)
- TAFAZZIN (tafazzin, phospholipid-lysophospholipid transacylase)
- TIMM10 (translocase of inner mitochondrial membrane 10)
- TIMM10B (translocase of inner mitochondrial membrane 10B)
- TIMM13 (translocase of inner mitochondrial membrane 13)
- TIMM17A (translocase of inner mitochondrial membrane 17A)
- TIMM17B (translocase of inner mitochondrial membrane 17B)
- TIMM21 (translocase of inner mitochondrial membrane 21)
- TIMM22 (translocase of inner mitochondrial membrane 22)
- TIMM23 (translocase of inner mitochondrial membrane 23)
- TIMM44 (translocase of inner mitochondrial membrane 44)
- TIMM50 (translocase of inner mitochondrial membrane 50)
- TIMM8A (translocase of inner mitochondrial membrane 8A)
- TIMM8B (translocase of inner mitochondrial membrane 8 homolog B)
- TIMM9 (translocase of inner mitochondrial membrane 9)
- TOMM20 (translocase of outer mitochondrial membrane 20)
- TOMM22 (translocase of outer mitochondrial membrane 22)
- TOMM40 (translocase of outer mitochondrial membrane 40)
- TOMM5 (translocase of outer mitochondrial membrane 5)
- TOMM6 (translocase of outer mitochondrial membrane 6)
- TOMM7 (translocase of outer mitochondrial membrane 7)
- TOMM70 (translocase of outer mitochondrial membrane 70)
- VDAC1 (voltage dependent anion channel 1)
